GO term: cell morphogenesis
Species: Arabidopsis thaliana
Database: Gene Ontology annotations
Description: The developmental process in which the size or shape of a cell is generated and organized.
Identifier: GO:0000902
Synonyms: cellular morphogenesis
Parent terms: is a anatomical structure morphogenesis
Child terms with annotated genes: unidimensional cell growth (313); trichome morphogenesis (67); trichome branching (31); guard cell morphogenesis (2); root hair initiation (20)
Aspect: biological process
Further genes annotated only to more specific terms: 377
Evidence codes: IBA biological aspect of ancestor; IEA electronic annotation; IEP expression pattern; IGI genetic interaction; IMP mutant phenotype

Genes annotated directly (20):
- ARP2 (actin related protein 2): acts upstream of or within, IMP PMID:12837952
- ARPC4 (binding protein): acts upstream of or within, IMP PMID:19801398
- AT1G34350 (Tmem18): acts upstream of or within, IMP PMID:26699939
- AT1G76880 (Duplicated homeodomain-like superfamily protein): involved in, IEA
- AT5G15680 (ARM repeat superfamily protein): involved in, IEA; IBA
- ATE2F2 (winged-helix DNA-binding transcription factor family protein): acts upstream of or within, IMP PMID:12468727
- BRK1 (BRICK1): acts upstream of or within, IMP PMID:16584883
- DIS1 (Actin-like ATPase superfamily protein): acts upstream of or within, IMP PMID:12837952
- GRL (transcription activator): involved in, IBA
- GT2 (Duplicated homeodomain-like superfamily protein): involved in, IEA
- GTL1 (GT-2-like 1): involved in, IEA
- LRX1 (leucine-rich repeat/extensin 1): acts upstream of or within, IMP PMID:11331608
- MAP18 (microtubule-associated protein 18): acts upstream of or within, IMP PMID:17337629
- MYB106 (myb domain protein 106): involved in, IMP PMID:23709630; IEA
- MYB16 (myb domain protein 16): acts upstream of or within, IMP PMID:17376813 | involved in, IMP PMID:23709630; IEA
- PIR121 (transcription activator): involved in, IBA
- RIC1 (ROP-interactive CRIB motif-containing protein 1): acts upstream of or within, IMP PMID:15766531
- ROP2 (RHO-related protein from plants 2): acts upstream of or within, IGI with RIC1, RIC4 PMID:15766531
- SUB (Leucine-rich repeat protein kinase family protein): acts upstream of or within, IEP PMID:20298225; IMP PMID:20298225
- TOP6B (topoisomerase 6 subunit B): acts upstream of or within, IMP PMID:12008902
